# e2

Organism: Caenorhabditis elegans
Source: Alliance of Genome Resources curated wild-type expression

pharyngeal epithelial cell, type 2.

Genes expressed here (3):
- cyp-33E2 (CYtochrome P450 family): (Nematoda Life Stage, in situ reporter) PMID:21309752
- pax-1 (Paired box protein 1 homolog): (Nematoda Life Stage, in situ reporter) PMID:20714352
- smoc-1 (Thyroglobulin type-1 domain-containing protein): (adult Ce, in situ reporter) PMID:30518528; (larva Ce, in situ reporter) PMID:30518528

Further genes annotated to more specific terms (3):
ceh-2, dgn-1, ref-1

Identifier: WBbt:0003716
Parent terms: is a pharyngeal epithelial cell; part of procorpus
Child terms with annotated genes: e2V (3); e2DR (2); e2DL (2)
